# hair disease

Organism: Homo sapiens
Source: DISEASES (Jensen lab), knowledge channel; confidence from 1 to 5

An integumentary system disease that is located in hair.

Genes annotated directly (5):
- APCS (amyloid P component, serum): confidence 4, AmyCo
- CDSN (corneodesmosin): confidence 4, AmyCo; UniProtKB-KW
- LPAR6 (lysophosphatidic acid receptor 6): confidence 5, MedlinePlus | confidence 4, UniProtKB-KW
- DSG4 (desmoglein 4): confidence 5, MedlinePlus | confidence 4, UniProtKB-KW
- LIPH (lipase H): confidence 5, MedlinePlus | confidence 4, UniProtKB-KW

Genes annotated directly: confidence 4, UniProtKB-KW (39):
AHSG, ANAPC1, ANTXR1, APCDD1, ARHGAP36, C3orf52, CDH3, CRIPT, DCAF17, DNA2, DPH1, DPH2, DSC3, DSG1, EDNRA, EPS8L3, FOXN1, GJA1, HR, KRT25, KRT71, KRT74, KRT85, LSS, ODC1,
PHF6, POC1A, RBM28, RECQL4, RPL21, SASH1, SMARCA2, SMARCB1, SNRPE, SOX18, SPINK5, ST14, WNT10A, ZPR1

Genes annotated directly: confidence 5, MedlinePlus (4):
KRT83, KRT81, KRT86, AR

Further genes annotated to more specific terms (64):
NOTCH4, HLA-DQA2, NOS3, TLR1, ABCC9, NFKBIA, HLA-DRB5, LTA, ATP7A, ARID1A, AIRE, HLA-DQB1, KLRK1, ERBB3, IL16, IL4, IKBKG, ARID1B, FLG, HLA-DMB, MICA, IL2, ICOS, PRDX5, EDAR,
SOX4, IKZF4, BTNL2, CLEC16A, STX17, EDARADD, PTPN22, BCS1L, HLA-A, IFNG, ARID2, KRT14, MIF, HLA-DQA1, TSBP1, TRAF1, IL1B, IL1RN, SMARCC2, TNF, ULBP3, MTHFR, IL13, SMARCA4, HSPA1B,
HLA-DRB1, RAET1L, EDA, HLA-DQB2, TRPS1, CTLA4, SOX11, HLA-C, SMARCE1, DPF2, HLA-DRA, IL2RA, CYP27B1, CCL2

Identifier: DOID:421
Synonyms: hair diseases
Parent terms: is a integumentary system disease; is a skin disease
Child terms with annotated genes: monilethrix (4); Bjornstad syndrome (1); trichorhinophalangeal syndrome type I (1); Menkes disease (1); hypertrichosis (11); hypotrichosis (96)
